# mating behavior, sex discrimination (GO:0048047)

Organism: Drosophila melanogaster
Source: FlyEnrichr library GO Biological Process 2018
Set type: genes annotated to a Gene Ontology biological process

Genes (9):
Desat1, dsf, Dysb, fru, qtc, Sh, SIFa, SIFaR, Tbh
